# somatic muscle development

Organism: Macaca mulatta
Source: Gene Ontology annotations
Aspect: biological process
Evidence codes: IBA biological aspect of ancestor

The process whose specific outcome is the progression of the somatic muscle over time, from its formation to the mature structure. Somatic muscles are striated muscle structures that connect to the exoskeleton or cuticle.

Genes annotated directly (1):
- PPP2R3A (protein phosphatase 2 regulatory subunit B''alpha): involved in, IBA

Identifier: GO:0007525
Parent terms: is a muscle structure development
